Organism: Homo sapiens
Source: GenCC gene-disease validity submissions

Genes (1):
- FUS (FUS DNA/RNA binding protein): definitive (autosomal dominant, ClinGen) PMID:19251627 PMID:19251628; strong (autosomal dominant, Genomics England PanelApp); strong (autosomal dominant, Labcorp Genetics (formerly Invitae)) PMID:608030 PMID:19251627

Disease: amyotrophic lateral sclerosis type 6
Identifier: MONDO:0011951
